Organism: Homo sapiens
Source: Enrichr library Rummagene signatures
Set type: gene sets mined from supplementary tables of open-access papers
Resource: https://rummagene.com/

Labelled down (1552):
OXR1, GLDN, RGS12, NECAB3, ASCC3, MYH3, DNAJA1, CSAD, CACNA1C, SGO1, GRM8, KIF23, ZFTRAF1, TRIM64B, RAB8B, PRSS35, SMARCC2, ADORA2B, CHRNA10, MCM2, CTNNBIP1, BBC3, TCF3, DISC1, APOBEC3H,
UNC119, ATP1B1, NRN1, DNM3, IL4, CD33, MANEA, ID2, CPM, RGS17, NCOA3, UBR5, GTF2E1, PTTG2, RHEB, PSIP1, GSE1, CDH18, WFS1, CCNE1, SP1, CD247, DMRTA1, CEACAM7, SEL1L,
NR0B1, WDR36, ARL4A, NFYB, ADGRG6, VPS37D, TPPP, NAA15, IL7, TMEM217, STK38L, WDR1, MCM9, ORM1, TTYH2, TNFAIP2, EPHB3, ORM2, ZRANB2, MCM3, VMP1, CLEC4D, CTSK, RIN2, CKS2,
DYRK2, RFC4, RAD54L, H4C16, SLF2, FOXD4L3, CDC6, GRPEL2, ENC1, DUSP1, RBM17, ACYP1, NLRX1, PELI2, RCOR1, KAT6B, TTC16, RPL28, TSC22D3, USP53, SLBP, ERLIN2, DEPDC1, APOBEC3D, SQLE,
MARCHF1, HSPA1L, KIF21A, BMP7, ZNF207, GTF2E2, PLCXD1, PTHLH, CHKA, KCNJ14, HECTD1, ACACA, TAF7, H1-1, TCEAL7, PYHIN1, WTAP, TIGD5, PPP1R3E, EMILIN2, SAC3D1, SACS, CLN8, SP3, SPON2,
AVIL, SESTD1, COL4A4, TLR6, PPM1F, DHX58, SOX2, ANKRD26, LHX6, PPP3CC, MAML1, NECTIN4, SEC14L1, WFDC12, CARD14, H2AC18, PSCA, SACK1D, PSRC1, RHOBTB1, H4C4, LBR, RFC1, NEK3, HEY1,
PASK, RASEF, NUP37, PLK4, KANK2, KIF4B, PDE5A, TBC1D5, SLC25A21, WDR3, FIP1L1, PSG9, RTP4, FGFR2, PIM3, STX6, FTCD, RCBTB2, DNAJB6, BRD8, ZSCAN5DP, BEX4, ICMT, SOAT2, NLGN4X,
PARP9, ZNF467, WASL, RBM14-RBM4, RERG, SUN2, OXGR1, PARD6G, LMO4, AP1S1, VRK1, MANF, SLC4A4, COL4A1, SCN5A, BAIAP2, ZC3HAV1, HSPA4, GADD45A, ADAMTSL3, RFX3, PSG6, EIF3L, ZNF729, CDCA2,
MSX1, RNF152, EXOC8, PCLAF, DHFR, KLHL22, CHDH, ZSCAN5B, PCDH8, ACSL3, IER5, FBXO4, PTK2, ATP6V0E2, PRSS16, FST, TULP4, ENPP5, ZNF91, DOK6, ZBTB11, TNFAIP1, HNRNPA0, MAPKBP1, THOC5,
FGF5, ANKRD9, AMY2A, MYO10, SATB1, ASIC1, PIERCE1, TJP1, ADAMTS3, LSM14A, HOXA10, TMPO, PER1, TAF4, ACOT13, FCN2, LINGO1, FAM3C, NANOGP8, CFAP45, FAM89B, ARHGEF39, DGCR8, COA6, CTRL,
KLF6, PPM1D, PAQR8, ADRB2, OR4N4, GTSE1, GUCY1B1, ADCY1, PCNA, RAPGEF6, SPAG16, CALU, MNS1, SUPT7L, KCNC1, RBM12, SEC22A, NUP50, CDO1, ATF3, PLAU, HELLS, DNAJB1, GPANK1, WIPF1,
REEP4, PSMD11, ZNF202, PRKD1, LRIG3, TRIM45, UBAP2L, H2AC4, HECA, ZNF324B, PLA2G12A, DDX52, MESP1, AP2B1, AIMP1, CTTNBP2, CDC45, IRF1, USP41P, TRIM49B, PITPNB, SKA3, RSBN1, UBE2C, IDH1,
DUT, RUNX1, CDT1, RMI1, TP53RK, JUND, GPSM2, ADCK2, RTL8A, HPS4, HMGB2, CCNA2, SRD5A2, NFKB1, AGFG1, EIF5, KIF13B, AMD1, SESN3, FBXO5, MRAS, MECP2, ANKRD49, AZIN2, ATP23,
MRPS23, SESN2, SMTN, DYNLL1, ANP32E, AKAP5, KDM5B, KAT2B, RPS6KA5, CARD9, ARL5B, KCNJ2, MOB1B, PGBD5, FGF13, ARL6IP1, MAGEE1, YTHDF2, TRIM43B, ARMC8, ARL6IP6, SMPD1, H4C6, PLK3, TRIM49,
JUNB, BUB1B, TRIB1, AHI1, IGSF9, DSCC1, NR4A2, ZNF267, DLG1, CXXC4, ZNF99, NAPG, TM4SF1, POLD3, BRIP1, PBX1, U2SURP, TMEM121B, IRF2BP2, NIF3L1, SLC45A3, GLIPR2, BTBD7, MAN2C1, LNX1,
ATG2B, UBOX5, TDP1, MECOM, IVNS1ABP, GDAP1, RNF4, CLDN12, STON1, IP6K2, LUC7L3, REEP5, MFAP3, HBEGF, KPNA4, TBL1X, TRIM68, TMEM243, TRIM2, HOXD8, ATG3, DLGAP5, NR1D2, NUF2, KPNA2,
CTDSP1, AMY1B, HOXD9, ZIC3, PTTG3P, RGS16, PLPP2, RACGAP1, ARHGAP19, TOB2, ASB13, OSBPL6, RRS1, SERPINH1, CENPI, APOBEC3B, SLC1A5, CDH10, IL15, H4C2, MAPRE2, VPS29, CEP295, BAMBI, CLEC4A,
STAR, DTNA, EHMT2, NANOG, MAGEL2, GCLC, LTV1, NOTCH2, AKIRIN2, ANKRA2, ARIH2, CLK1, UBXN8, SRRM2, SELENOP, YPEL4, FOXD4L4, NPFF, TLK2, FANCL, ZNF106, FNBP4, BTG3, TOP1, ASH1L,
TRAF1, PKMYT1, LIMK2, PGM3, PXK, SFPQ, CLCN2, PHF21A, GMIP, APC2, MRC2, UBTF, MIS18BP1, TSEN54, ATG7, OCA2, EHD1, GABPB2, H3C13, HSPD1, MYO6, PTPRR, CSTF2T, SNAP23, ERCC6L2,
PYGO1, LAG3, GAS2L3, ATAD2, HOXA7, PARP14, YWHAZ, TACC1, NAP1L5, RSRP1, HHAT, EVI2A, IFITM3, ARHGAP20, ZMYND19, USP37, TUT1, TIMM17B, AREG, CDKN3, PHF2, PIK3C2B, RND2, KIF16B, TRIM51,
INSR, ULK1, MTRF1L, PLAG1, C1GALT1, MSMO1, FGF9, CCND3, SLC1A3, MEF2C, PPFIA4, OSBPL10, WEE1, ZNF182, PLEKHG3, ADCY6, PDGFA, NHERF1, PTEN, SAP30BP, INCENP, SLC25A24, ATF7IP2, CDCA3, KMT5B,
CCNB1, ODAD2, ANGPT2, DUSP6, DCAF7, AMIGO2, KIF2C, GPRC5C, ZRSR2, RAB27A, GABRQ, VIPR1, RABIF, PROCA1, CDKL2, DDX17, LMO2, NFIA, RPA3, MERTK, UBR7, WWOX, SLC1A1, HOXA3, PRKAA2,
ZBED3, MMS22L, ARL8B, CYTH2, SLCO1B7, MAGEH1, PNRC2, BRD3, PARP8, GLCCI1, EMSY, SYNCRIP, TRAF6, BCL2, CABYR, NOS2, CISH, HDAC8, BAG3, PRKCE, RAB26, CDC20, HAUS6, CLDN9, CCNB2,
EYA3, OGT, RWDD2A, PTGS2, SLC25A5, CLTC, PSG7, CENPA, DLGAP4, KLF5, PWWP3B, CDC25B, KIF18A, GUCY1A2, TOMM20, CNOT4, KLHL7, ZNF324, RBBP8, FAM110A, PNKD, YEATS4, SLCO1B3, HLCS, PLA1A,
GSC, BTN2A1, PSG4, BRCA2, COX7B, DONSON, ADAMTS1, AMY1A, NINJ1, RPS6KB1, NRTN, SPIRE2, OAZ3, NDUFC2-KCTD14, USPL1, GAREM1, ZNF266, E2F7, BRCA1, SPP2, GALNT13, CD200, RAB39B, H4C5, CDC25A,
SGO2, USP47, SLC7A2, OPA1, FOXD4L5, PPP2R5C, ZBTB25, SMCO4, BCLAF3, DDIT3, TBL1Y, CPNE8, OR4N4C, HSF2, LMO7, RAC2, SLC4A11, ZNF22, TASOR, HNRNPF, CTNNA1, SNX10, TACC3, PNPT1, HNRNPDL,
RCBTB1, SYNE2, H2AC12, UBQLN2, PPP2R2A, JMY, SERP1, FOSL2, FAIM2, HCN3, RTN4R, ZNF235, DZIP3, IRX5, ZNF24, BIRC3, PHLDA1, FAM8A1, IRX3, TCF19, SYT9, PSMC3IP, F2RL2, RFC2, ARPC5L,
EIF1B, PAQR4, LDLR, SAXO6, FAM117B, AADAC, FGFBP3, KHDRBS1, SKA2, METTL4, CPA3, MEX3B, CDCA8, SDHAF3, MAP3K5, NUDT4, TULP3, NDE1, PEG3, ITGB8, RAD21, EVI5, H4C1, CFLAR, SFRP4,
RAD23B, TENT2, KCNG3, CSTF1, PHKG1, BFAR, SRSF5, APOBEC3G, BRI3BP, CKAP2, DCBLD2, MASTL, CENPE, CDV3, CYP26B1, E2F5, UBE3A, GHR, NRF1, KCTD8, TOR3A, DCP2, TLNRD1, NDUFA10, LIFR,
CEMIP, ASB14, ZNF8, ZNF395, CRACD, SUSD6, ATL2, KIF11, MUCL3, CCNF, TMEM47, H2AC19, EFCAB14, PHKA1, CREB5, RBM15, NET1, MAT2A, PHLDB2, TP53INP1, KLKB1, CEACAM6, PSD3, PLEKHF1, TMTC1,
HOXB8, BTBD3, POLG2, ZBTB14, CSPG4, ZNF107, SERTAD3, BBX, IGF1R, COQ8A, BIRC5, REC8, ENPP4, ADAT1, SLC25A27, FZD1, TONSL, RTL8B, EIF4E, KLF2, SURF6, LTO1, RASSF1, TRIM49D1, GOLPH3L,
CDKN1C, GPRC5A, OLIG1, CROT, ELAVL2, KIF15, TSLP, DDAH1, KLF9, GLI3, RAB31, MEIS2, POLR1F, GOT1, SH3BP2, TMEM254, HUS1B, ATP2A2, NOXA1, OVOL2, WWTR1, PPP1R9B, LARP7, GLRB, CHST6,
PTTG1IP, ESPL1, HSPA8, TOP3A, AMDHD2, CHAF1B, WSB1, FGF12, TUBD1, KIAA0408, BPGM, DLGAP1, TNS2, NANOGP1, APBB3, H4C13, FGF21, LRRFIP1, CHD7, GFOD1, MICU3, ZBTB21, TXNRD1, TRAF3, ANKRD28,
PURA, SDCBP, PCDHB11, TRIM36, SLC2A12, HLA-DQB1, KIF5B, PRDM10, CDKN2D, KATNA1, CEP68, PPP1CC, NDUFC2, COG5, NDC80, TUBA1B, EZR, DDHD1, DSP, BRD4, ACSL4, TROAP, H4C8, ZHX2, PKIA,
JAML, MAN1A2, FN3KRP, UAP1, PPP3CB, NIBAN2, CAMK4, RPIA, PROX1, MAPK11, BTRC, GAMT, TCFL5, SNCG, CSRNP2, PRKCB, SLC22A23, SELENOS, RHOB, PLEKHA5, MXD4, BMF, ZC4H2, PAIP1, YIPF5,
STARD8, FAM20C, ICA1, OTUD1, GNAI1, BDKRB1, TYW1B, GGA1, E2F1, LZTS1, TRIM77, RTKN2, ZNRF2, FBXO22, DNAJB4, PTPRE, CEBPA, BTN2A2, PAFAH1B1, RABGEF1, RNPS1, PPIE, COQ7, TBC1D22A, GOLPH3,
RIPOR2, H2AC8, BCORL1, MKI67, DLX4, ASPH, IRX4, SPATA9, TSPAN5, MTM1, RRM2, CCIN, FCN1, TECPR2, RNF144A, ZDHHC14, SHLD2, LCMT2, FRAT2, APOL6, NPM1, CXADR, KIF3C, TENT4A, TAF1A,
DSN1, TNFRSF25, APPBP2, DCLRE1B, ZMAT3, MCM5, ADGRB3, SPATA19, SAMD9L, MPV17, LAMC1, RBM6, STK17B, MAP1B, ASB7, GLS, H4C9, ANK3, HEMK1, UBE2NL, KCNA1, AP1S2, ZNF562, IGSF3, MEAK7,
G2E3, CLPX, LCA5, GREB1, HMGCR, STON1-GTF2A1L, LRRC20, TREX1, SRSF1, VSTM4, USP45, NCOA7, BUB3, RNF8, RNF41, RTL8C, FANCE, ERRFI1, TRABD, NUMB, RAB3IL1, ZFYVE1, KIFAP3, RAD1, FGFRL1,
H2AC20, RAD51, SP8, NAV2, FAR1, ARID3B, THAP7, KLHL18, ZRSR2P1, KLF7, ZSCAN5C, UBE2S, OIP5, MARCHF5, HIPK3, BCL11A, CDKN2C, ZMYM1, MTR, KNSTRN, RNF144B, CNBP, ARHGAP11A, KNTC1, GALNT10,
FNDC5, MEX3D, PPP1R16B, NAAA, FAXC, ING5, SPAG1, KCNE5, TTPA, MTCP1, ITK, BCAR3, SF3B1, MOAP1, PSG3, CDC27, PKNOX1, NETO1, HSPB8, TOP2A, ITGAX, UBQLN1, SPAG5, TENT5A, PMAIP1,
MAGED2, ST6GALNAC2, JMJD6, FOXD4, F11R, APOBEC3F, ETS2, CREBL2, PNMA3, KLF13, MLLT10, PRRX2, LACTB2, CLMP, SNX21, TMC8, BTBD10, PPP6R3, MBOAT1, RAB1A, SMARCA2, TRIM52, BBS4, PANK2, NSD3,
H4C12, CDH24, LGALS8, FGF20, RORC, KIF20A, GPAM, CDC40, FAM120C, NAPEPLD, DDX11, PRKAA1, TTK, TRIM56, MOSPD2, PREX1, UGT8, MED12L, CIP2A, NEIL2, CENPQ, PITPNC1, CASP2, RBMS3, RAB4B,
MBNL2, GUCA1B, SENP6, IFITM1, MIB1, CSNK1D, H2AC25, GTPBP2, ARMC7, SPAG9, TAMALIN, SMAD6, E2F2, EFNA3, TAF15, MAFG, ANO8, MYH11, RAB11FIP1, ERN1, SLC25A16, RAB9B, TMEM167B, IGF2R, TCIM,
DAAM1, JAK1, MAFK, PSG8, GOLGA4, NEDD4L, ATF5, MCM4, UBE2D1, USP43, AMY2B, TRIM59, H3C14, CEP55, LYPD2, GPD2, KIF4A, SHCBP1, SACK1C, ZSCAN5A, KIF20B, B3GALT6, FIGNL1, FOXD4L1, AFF1,
TSPYL4, CHAF1A, SAPCD2, HMGB3, EFNA1, LYN, CBLB, PEX13, RNF114, CYP1A1, MTFR2, DNAJA4, DHX32, LAMA5, NCOA2, CHD9, ATAT1, GSTT2B, USP51, AP3M2, RGS3, PML, PPP2R5E, HNRNPH3, H4C11,
CDC25C, ZNF208, NUP35, DOCK11, DEFB103A, SNAPC1, SMC4, ADGRB1, TRIM40, KIAA0586, IL17D, PLD1, CAPS2, RALBP1, MYO1E, CTNND1, CCNK, PRPS2, SF1, STAM2, DRD2, AMPH, CYP2R1, PTPN13, MTMR4,
PTGR3, BCL6, H1-4, GIGYF1, YPEL2, KCNA6, RABL3, TPBG, TPX2, MAMLD1, CTSZ, LIN9, SUDS3, AP2A2, CTNNB1, CDC42EP2, CASP6, SLC38A2, KCTD9, SHOX2, CENPU, EPB41L5, HSPA5, CCT4, P2RY2,
ZHX3, CALM2, TMEM217B, PTPN18, MIEF2, NECTIN2, UTP3, SYTL4, MARCHF7, CENPF, MNT, SYNE1, XCL1, NUSAP1, ST6GAL1, ARHGEF19, SNX22, NFIB, WDR26, CCN1, PSMD7, GSTT2, ALPK1, SMPD3, PLCL2,
KIRREL2, HOXA4, SRCAP, AIFM2, LRP10, BHLHE41, PRIM1, WDR77, PCDHB12, NR3C2, L3MBTL1, LIPH, UBE2G1, DDX11L8, DDX10, ASPM, USP18, CHIC2, GNPNAT1, LIPE, PPP4R4, PHACTR3, SLC25A40, ZNF580, EIF3F,
TRAK2, ABCG4, SSBP2, SON, DUSP10, BARD1, GNE, MYO19, NKX2-1, BANP, BOD1L1, ASTE1, XCL2, CRIP2, PTP4A1, TP73, TUBA1C, PTPN2, H4C14, GIT2, MSH2, BCL2L11, SLC39A8, CHMP1B, SNRPN,
DPF3, EPB41L4B, MSH6, KCNC3, UBE2N, ZC2HC1A, FZD8, FAM171B, PCBP2, RNF26, RNF103, NSFL1C, WDHD1, PPP1CB, BCL7A, TAF1B, KIF26A, DCLRE1C, CLK4, ZDHHC23, SMPDL3A, HEG1, ALG10B, CBFB, DRAP1,
CKS1B, EXO1, DDX12P, TNFAIP8, HOXB13, ZRANB3, CHEK1, PGPEP1, TCIRG1, TRIM49D2, HSPH1, ECT2, HOXA5, PLSCR4, BTN2A3P, PCDH9, MARK1, CCNE2, TRIM43, PADI1, TTC39B, RRAD, CCR7, MAF, HLA-DQB2,
GPRASP2, NLGN4Y, TIFA, OTX1, KLHL41, TIMM23B, NPAT, H2AC7, MAN1A1, DIDO1, PSAP, H4C3, ROR2, FH, DEFB103B, PLK1, SNAP29, BIN1, KNL1, PALMD, SYT15, CDR2, CEACAM5, SRSF2, TRIM64C,
SLCO4A1, RAB35, EPC1, CYP2U1, RELCH, RORA, MEIS1, DOCK7, AZI2, KRTAP19-3, PPP2R5D, ARRDC3, MCM6, NAV1, PLEKHA1, SYNJ2, SNURF, CALD1, PIF1, JPH3, COL27A1, SERBP1, THOC2, ZNF561, CRLF3,
PLAGL1, FZD7, EIF3J, RAP2C, NACC2, OGA, H3C15, SLC25A29, HAPSTR1, SLCO1B1, TLR3, ID4, PRICKLE2, MPP1, PPARGC1B, MYLK2, TGFB3, FOXD4L6, SLC4A7, ARMCX5-GPRASP2, CASP8AP2, FDFT1, CLSPN, BAALC, AURKA,
UHRF1, TGFA, MATN1, U2AF2, EAF2, BUB1, MLYCD, PTPN12, ANKEF1, MGAT5, AP1G1, PRADC1, TRIM64, PCSK4, SIX4, ANXA1, ZBTB7A, THUMPD2, MTHFD2, SLC35E3, ZFAT, ANTXR2, HP1BP3, CEACAM1, HSPA1A,
PVALB, H2BC5, CNTROB, H2AC21, TSC1, P4HA2, CA2, TIMM23, NAV3, TRMT10A, B2M, SLCO2A1, PEX6, ZNF711, TMEM138, RSPH3, RUVBL1, GATA4, RFXAP, AMY1C, IL24, FBXO32, MKNK2, DGAT2, IKZF2,
AHNAK, UNG, OR4N2, SLC2A4, GRIA1, HMMR, DHFR2, NUS1, FANK1, JPT1, NOTCH4, GJC2, CDKN1A, PTTG1, BCL11B, EXPH5, NMRK1, RIMS4, PRC1, IL23A, GAB1, KLHL24, ARHGAP25, EDA, MTMR6,
MCM10, THBS2, NDRG4, NOP16, PHF6, CIT, KIF22, ZFPM2, IGF2BP2, ORC1, SLC16A7, TRIM51G, CELSR1, AGGF1, REL, AMOTL1, PRPF18, CDYL, GALM, MTCL2, PGAP4, ERC1, H4C15, C1QTNF2, SYT15B,
ANXA3, ANLN, HMGA2, TBC1D8, GPR155, ZNF644, SHMT1, PBXIP1, C2CD4C, STXBP2, ABTB1, ZMYM2, SDC1, ARHGEF10, SEC62, UBE2D3, CNNM3, MNDA, WDR45, H2AX, DEPDC1B, OTUD6B, TAF8, CHST7, UST,
HOXB9, RBM14, HOXC13, CHST5, TYW1, NUP98, VANGL1, ALG10, SRPK3, PRAF2, PDGFRA, TCEAL9, NEK2, CMTM3, SIGLEC6, PBK, DTX3L, TBL2, DNAJC3, MYB, TRIM49C, FOXO1, NKX2-2, FZR1, KIN,
KLF11, PSG1

Gene set: PMC4637303-oncotarget-06-19528-s004.xlsx-g1s Down txt-ABHD4
Study: PMC4637303
